# establishment of mitotic spindle localization

Organism: Homo sapiens
Source: Gene Ontology annotations
Aspect: biological process
Evidence codes: IBA biological aspect of ancestor; IDA direct assay; IEA electronic annotation; IMP mutant phenotype; NAS non-traceable author statement

The cell cycle process in which the directed movement of the mitotic spindle to a specific location in the cell occurs.

Genes annotated directly (5):
- KPNB1 (karyopherin subunit beta 1): involved in, IMP PMID:23783028
- CLASP1 (cytoplasmic linker associated protein 1): involved in, IMP PMID:23783028; IBA
- NUSAP1 (nucleolar and spindle associated protein 1): acts upstream of or within, IDA PMID:12963707 | involved in, IEA; IBA
- ESPL1 (extra spindle pole bodies like 1, separase): involved in, NAS PMID:12672959
- CLASP2 (cytoplasmic linker associated protein 2): involved in, IBA

Further genes annotated to more specific terms (32):
ANKFN1, ARHGEF2, BCCIP, CCDC66, CDK5RAP2, CENPA, DCTN1, DYNLT1, ENKD1, GJA1, GNAI1, GPSM1, GPSM2, HDAC3, HTT, INPPL1, INSC, ITGB1, KAT5, MAPRE1, MISP, NDC80, NDE1, NDEL1, NSFL1C,
NUMA1, PAFAH1B1, PKHD1, SAPCD2, SPDL1, UBXN2B, ZW10

Identifier: GO:0040001
Synonyms: establishment of mitotic spindle localisation; mitotic spindle positioning; mitotic spindle positioning or orientation; spindle positioning involved in mitotic cell cycle
Parent terms: is a establishment of spindle localization; is a microtubule cytoskeleton organization involved in mitosis
Child terms with annotated genes: establishment of mitotic spindle orientation (32)
